iModulon: RhaS iModulon
Species: Escherichia coli K-12 MG1655
Database: iModulonDB, dataset precise815
Regulator: Crp and RhaS
Category: Carbon Metabolism
Overlap with the known regulon: precision 75%, recall 100%
Method: independent component analysis of an RNA expression compendium
Expression variance explained: 0.67%

Member genes:
- sgrT (b4662): putative inhibitor of the PtsG glucose transporter [Energy production and conversion]
- rhaM (b3901): L-rhamnose mutarotase [Carbohydrate transport and metabolism]
- rhaD (b3902): rhamnulose-1-phosphate aldolase [Carbohydrate transport and metabolism]
- rhaA (b3903): L-rhamnose isomerase [Carbohydrate transport and metabolism]
- rhaB (b3904): rhamnulokinase [Nucleotide transport and metabolism]
- rhaS (b3905): DNA-binding transcriptional activator RhaS [Transcription]
- rhaR (b3906): DNA-binding transcriptional activator RhaR [Transcription]
- rhaT (b3907): rhamnose/lyxose:H(+) symporter [Amino acid transport and metabolism]
